# abnormal gait (part 1 of 2)

Organism: Mus musculus
Source: Mouse Genome Informatics, Mammalian Phenotype annotations of single-gene genotypes

abnormal pattern of movement of the limbs of animals, characterized by elements of progression, stability, speed and length over the ground

Genes whose perturbation gives this phenotype (565):
- Acan: Acan<cmd>/Acan<+> PMID:9192671
- Acbd5: Acbd5<tm1b(EUCOMM)Wtsi>/Acbd5<tm1b(EUCOMM)Wtsi>
- Ache: Ache<tm1Loc>/Ache<tm1Loc> PMID:10869390
- Acy1 (aminoacylase 1): Acy1<em1(IMPC)J>/Acy1<em1(IMPC)J>
- Adcy1: Adcy1<tm1b(EUCOMM)Wtsi>/Adcy1<tm1b(EUCOMM)Wtsi>
- Adnp: Adnp<em1Goz>/Adnp<+> PMID:34865853
- Afg3l2: Afg3l2<Emv66>/Afg3l2<+> PMID:19625515
- ag: ag/ag
- Agl: Agl<tm1Geno>/Agl<tm1Geno> PMID:25092169; Agl<tm1b(EUCOMM)Wtsi>/Agl<tm1b(EUCOMM)Wtsi>
- Aifm1: Aifm1<Hq>/Aifm1<Hq>; Aifm1<Hq>/Y
- Aktip: Aktip<tm1b(EUCOMM)Hmgu>/Aktip<tm1b(EUCOMM)Hmgu>
- Ank: Ank<ank>/Ank<ank> PMID:7276519; Ank<tm1.1Kng>/Ank<tm1.1Kng> PMID:16869722
- Ank3: Ank3<tm1Bnt>/Ank3<tm1Bnt> PMID:9832557
- anx: anx/anx PMID:6595305; anx/anx
- aol: aol/aol PMID:9606425
- Ap3b2: Ap3b2<em1(IMPC)H>/Ap3b2<em1(IMPC)H>
- Ap5z1: Ap5z1<tm1(KOMP)Wtsi>/Ap5z1<tm1(KOMP)Wtsi> PMID:30930081
- Arl6ip1: Arl6ip1<tm1b(EUCOMM)Hmgu>/Arl6ip1<tm1b(EUCOMM)Hmgu>
- Armh4: Armh4<em1(IMPC)H>/Armh4<em1(IMPC)H>
- Arpc5l: Arpc5l<tm1.1(KOMP)Vlcg>/Arpc5l<tm1.1(KOMP)Vlcg>
- Arsa: Arsa<tm1Gie>/Arsa<tm1Gie> PMID:9728336
- Arsb: Arsb<m1J>/Arsb<m1J>
- Arvcf: Arvcf<tm1a(EUCOMM)Wtsi>/Arvcf<tm1a(EUCOMM)Wtsi>; Arvcf<tm1e(EUCOMM)Wtsi>/Arvcf<tm1e(EUCOMM)Wtsi>
- Arx: Arx<tm1.1Ics>/Y PMID:29659809
- Asah1: Asah1<tm1.2Geno>/Asah1<tm1.2Geno> PMID:29908121
- Aspa: Aspa<nur7>/Aspa<nur7> PMID:18987190; Aspa<tm1Mata>/Aspa<tm1Mata> PMID:10894262; Aspa<tm1a(EUCOMM)Wtsi>/Aspa<tm1a(EUCOMM)Wtsi> PMID:21625469; 1 more
- Ass1: Ass1<fold>/Ass1<fold> PMID:20724589; Ass1<bar>/Ass1<bar> PMID:20724589; Ass1<bar>/Ass1<fold> PMID:20724589
- Atcay: Atcay<ji-hes>/Atcay<ji-hes>; Atcay<m1Btlr>/Atcay<m1Btlr>; Atcay<ji-hes2J>/Atcay<ji-hes2J>
- Atl1: Atl1<tm1Jfnk>/Atl1<tm1Jfnk> PMID:11685207
- Atn1: Atn1<tm1b(EUCOMM)Wtsi>/Atn1<tm1b(EUCOMM)Wtsi>
- Atoh1: Atoh1<trhl>/Atoh1<trhl> PMID:24265785
- Atp13a2: Atp13a2<tm1Pjsch>/Atp13a2<tm1Pjsch> PMID:23393156
- Atp1a3: Atp1a3<Myk>/Atp1a3<+> PMID:22025725; Atp1a3<tm1Mika>/Atp1a3<+> PMID:30071271
- Atp2b1: Atp2b1<Tg(Thy1-CHMP2B*)1Rene>/Atp2b1<Tg(Thy1-CHMP2B*)1Rene> PMID:27329763
- Atp2b2: Atp2b2<dfw>/Atp2b2<dfw>; Atp2b2<dfw-2J>/Atp2b2<dfw-2J> PMID:9325047; Atp2b2<wri>/Atp2b2<wri>; 2 more
- Atp5mg: Atp5mg<tm1b(EUCOMM)Hmgu>/Atp5mg<+>
- Atp5mk: Atp5mk<tm1b(EUCOMM)Wtsi>/Atp5mk<tm1b(EUCOMM)Wtsi>
- Atp7a: Atp7a<Mo-brJ>/Y PMID:8640230
- Atp8a2: Atp8a2<agil-2J>/Atp8a2<agil-2J>; Atp8a2<wl>/Atp8a2<wl>
- Atrn: Atrn<mg-6J>/Atrn<mg-6J> PMID:11444801
- Atxn1 (ataxin 1): Atxn1<tm1Hzo>/Atxn1<+> PMID:12086639
- Atxn7: Atxn7<tm1Hzo>/Atxn7<tm1Hzo> PMID:22002997
- awg (abnormal wobbly gait): awg<Tg(GBts1env)832Pkw>/awg<Tg(GBts1env)832Pkw>
- Babam2 (BRISC and BRCA1 A complex member 2): Babam2<tm1a(EUCOMM)Wtsi>/Babam2<tm1a(EUCOMM)Wtsi>
- Bace1: Bace1<tm1Psa>/Bace1<tm1Psa> PMID:23792428
- Bahcc1: Bahcc1<tm1Mnkm>/Bahcc1<tm1Mnkm> PMID:16807365
- Baiap2l2 (BAI1-associated protein 2-like 2): Baiap2l2<tm1b(EUCOMM)Hmgu>/Baiap2l2<tm1b(EUCOMM)Hmgu>
- Barx2: Barx2<tm1Rsd>/Barx2<tm1Rsd> PMID:22076929; Barx2<tm1b(EUCOMM)Hmgu>/Barx2<tm1b(EUCOMM)Hmgu>
- Bbs5: Bbs5<tm1b(EUCOMM)Wtsi>/Bbs5<tm1b(EUCOMM)Wtsi>
- Bckdk: Bckdk<Gt(VICT48)710Lex>/Bckdk<Gt(VICT48)710Lex> PMID:16875466; Bckdk<Gt(OST79912)Lex>/Bckdk<Gt(OST79912)Lex> PMID:27912058
- Bda: Bda/Bda
- Bean1: Bean1<em1(IMPC)H>/Bean1<em1(IMPC)H>
- Bicd2: Bicd2<tm1.1Hgrd>/Bicd2<tm1.1Hgrd> PMID:24614806
- Bmal1: Bmal1<tm1Bra>/Bmal1<tm1Bra> PMID:15739187
- Borcs7: Borcs7<Q87X>/Borcs7<Q87X> PMID:30067980
- Brinp2: Brinp2<em1(IMPC)Wtsi>/Brinp2<em1(IMPC)Wtsi>
- Brip1: Brip1<em1(IMPC)J>/Brip1<em1(IMPC)J>
- Bscl2: Bscl2<tm1b(EUCOMM)Hmgu>/Bscl2<tm1b(EUCOMM)Hmgu>
- Btd: Btd<tm1Bwol>/Btd<tm1Bwol> PMID:21051254
- BY367451: BY367451<tm1.1Mdk>/BY367451<tm1.1Mdk> PMID:17005861; BY367451<tm1.1Mdk>/BY367451<+> PMID:17005861
- Ca8: Car8<wdl>/Car8<wdl>
- Cacna1a (calcium channel, voltage-dependent, P/Q type, alpha 1A subunit): Cacna1a<rkr>/Cacna1a<rkr> PMID:11160387; Cacna1a<tg>/Cacna1a<tg> PMID:13950100; Cacna1a<tg>/Cacna1a<tg> PMID:572084; 3 more
- Cacna1b: Cacna1b<tm1b(KOMP)Wtsi>/Cacna1b<tm1b(KOMP)Wtsi>
- Cacna1g: Cacna1g<em1Ftan>/Cacna1g<em1Ftan> PMID:31229688; Cacna1g<em1Ftan>/Cacna1g<+> PMID:31229688
- Cacna2d2 (calcium channel, voltage-dependent, alpha 2/delta subunit 2): Cacna2d2<ent>/Cacna2d2<ent> PMID:14660671; Cacna2d2<du>/Cacna2d2<du>; Cacna2d2<du>/Cacna2d2<du> PMID:4177347; 1 more
- Cacnb4: Cacnb4<lh-3J>/Cacnb4<lh-3J>; Cacnb4<lh-4J>/Cacnb4<lh-4J>; Cacnb4<lh>/Cacnb4<lh>
- Cacng2: Cacng2<tm1.1Mwa>/Cacng2<tm1.1Mwa> PMID:20529126
- Canx: Canx<Gt(KST286)Byg>/Canx<Gt(KST286)Byg> PMID:20400506
- Caskin1: Caskin1<tm1.1Tayk>/Caskin1<tm1.1Tayk> PMID:30359304
- Casp3: Casp3<hith2>/Casp3<+> PMID:21515572
- Cast: Cast<tm1.1(KOMP)Vlcg>/Cast<tm1.1(KOMP)Vlcg>
- Cav1: Cav1<tm1Mls>/Cav1<tm1Mls> PMID:16750274
- Cbln1: Cbln1<tm1Jim>/Cbln1<tm1Jim> PMID:16234806
- Ccr10: Ccr10/Cntnap1<tm1Bhat>/Ccr10/Cntnap1<tm1Bhat> PMID:11395000
- Ccr2: Ccr2<em1(IMPC)H>/Ccr2<em1(IMPC)H>
- Cd300a: Cd300a<tm1b(EUCOMM)Hmgu>/Cd300a<tm1b(EUCOMM)Hmgu>
- Cdh23 (cadherin related 23 (otocadherin)): Cdh23<v>/Cdh23<v> PMID:5955164; Cdh23<tm2b(EUCOMM)Wtsi>/Cdh23<tm2b(EUCOMM)Wtsi>
- Cend1: Cend1<tm1.1Rmat>/Cend1<tm1.1Rmat> PMID:20153830
- Cerk: Cerk<tm1Yiga>/Cerk<tm1Yiga> PMID:17888878
- Cfap276: Cfap276<em1Fuxi>/Cfap276<em1Fuxi> PMID:31199454; Cfap276<em1Fuxi>/Cfap276<+> PMID:31199454; Cfap276<em2.1Fuxi>/Cfap276<em2.1Fuxi> PMID:32592472
- Cftr: Cftr<tm1Unc>/Cftr<tm1Unc> PMID:1380723
- Chchd10: Chchd10<em8Lutzy>/Chchd10<+> PMID:30877432
- Chn1: Chn1<tm1.1Abet>/Chn1<tm1.1Abet> PMID:17785182; Chn1<tm2Abet>/Chn1<tm2Abet> PMID:17785182; Chn1<mfy>/Chn1<mfy> PMID:17719550; 2 more
- Chrnb1: Chrnb1<em1(IMPC)Bay>/Chrnb1<+>
- Cimap1d: Cimap1d<tm1.1(KOMP)Vlcg>/Cimap1d<+>
- Cit: Cit<tm1Fdc>/Cit<tm1Fdc> PMID:11086988
- cla: cla/cla
- Clcn1: Clcn1<adr-mto>/Clcn1<adr-mto> PMID:7097320; Clcn1<adr-mto8J>/Clcn1<adr-mto8J>; Clcn1<m1Anu>/Clcn1<m1Anu>; 1 more
- Clcn3: Clcn3<tm1Lamb>/Clcn3<tm1Lamb> PMID:12470859
- Cldn11: Cldn11<em1(IMPC)H>/Cldn11<em1(IMPC)H>
- Cldn19: Cldn19<tm1Sts>/Cldn19<tm1Sts> PMID:15883201
- Clic5: Clic5<jbg>/Clic5<jbg> PMID:20357015
- Cln3: Cln3<tm1.1Mem>/Cln3<tm1.1Mem> PMID:12374761
- Clp1: Clp1<tm1.1Pngr>/Clp1<tm1.1Pngr> PMID:23474986; Clp1<em1Slac>/Clp1<em1Slac> PMID:34548404; Clp1<em1Slac>/Clp1<em2Slac> PMID:34548404
- Clstn3: Clstn3<tm1b(EUCOMM)Hmgu>/Clstn3<tm1b(EUCOMM)Hmgu>
- Cmas: Cmas<em1(IMPC)Hmgu>/Cmas<+>
- Cnp: Cnp<tm1(cre)Kan>/Cnp<tm1(cre)Kan> PMID:12590258
- Cntn1: Cntn1<tm1Brns>/Cntn1<tm1Brns> PMID:10595523
- Cntnap1: Ccr10/Cntnap1<tm1Bhat>/Ccr10/Cntnap1<tm1Bhat> PMID:11395000; Cntnap1<tm1Bhat>/Cntnap1<tm1Bhat> PMID:16551741; Cntnap1<shm>/Cntnap1<shm> PMID:19816196; 5 more
- cod: cod/cod
- Col1a1: Col1a1<m1Btlr>/Col1a1<m1Btlr>; Col1a1<M1Jrt>/Col1a1<+> PMID:24443344
- Col1a2: Col1a2<oim>/Col1a2<oim> PMID:8446583
- Coq9: Coq9<tm1.1Lcl>/Coq9<tm1.1Lcl> PMID:23255162
- Cp: Cp<tm1Yos>/Cp<tm1Yos> PMID:18804145
- Cpe: Cpe<tm1Yplo>/Cpe<tm1Yplo> PMID:15358678
- cpfl7: cpfl7/cpfl7
- Cplx2: Cplx2<tm1Bros>/Cplx2<tm1Bros> PMID:12915444
- Cstb (cystatin B): Cstb<tm1Rm>/Cstb<tm1Rm> PMID:9806543
- Ctsa: Ctsa<tm2b(EUCOMM)Hmgu>/Ctsa<tm2b(EUCOMM)Hmgu>
- Cwh43: Cwh43<em1Mdj>/Cwh43<em1Mdj> PMID:33459505; Cwh43<em1Mdj>/Cwh43<em2Mdj> PMID:33459505
- Cyb561: Cyb561<tm1b(EUCOMM)Wtsi>/Cyb561<tm1b(EUCOMM)Wtsi>
- Cyba: Cyba<tm1a(EUCOMM)Wtsi>/Cyba<tm1a(EUCOMM)Wtsi>
- Cyp19a1: Cyp19a1<tm1b(EUCOMM)Hmgu>/Cyp19a1<tm1b(EUCOMM)Hmgu>
- Dab1: Dab1<scm>/Dab1<scm> PMID:8875886; Dab1<scm-4J>/Dab1<scm-4J>; Dab1<scm-5J>/Dab1<scm-5J>
- Dapk1: Dapk1<tm1b(EUCOMM)Hmgu>/Dapk1<tm1b(EUCOMM)Hmgu>
- Dcc: Dcc<kanga>/Dcc<kanga> PMID:12451134
- Dixdc1: Dixdc1<tm1Bnrc>/Dixdc1<tm1Bnrc> PMID:22832659
- Dlg5: Dlg5<tm1Vv>/Dlg5<tm1Vv> PMID:17765678
- Dmd: Dmd<mdx>/Y PMID:21893021; Dmd<mdx-5Cv>/Y PMID:21893021
- Dmrt3: Dmrt3<tm1Hgc>/Dmrt3<tm1Hgc> PMID:22932389
- Dnah5: Dnah5<Tg1Htz>/Dnah5<Tg1Htz> PMID:11912187
- Dnm1: Dnm1<Ftfl>/Dnm1<Ftfl> PMID:20700442
- Dnm2: Dnm2<tm2.1Ics>/Dnm2<+> PMID:32129442
- Dnm3os: Dnm3os<tm1Tkk>/Dnm3os<tm1Tkk> PMID:18985749
- Dock3: Dock3<tm1Dasc>/Dock3<tm1Dasc> PMID:19129390
- Dok7: Dok7<tm2Yyam>/Dok7<tm2Yyam> PMID:25237101
- Drd2: Drd2<tm1Ebo>/Drd2<tm1Ebo> PMID:7566118
- Dscam: Dscam<del17>/Dscam<del17> PMID:21904980
- Dst: Dst<Tg4>/Dst<Tg4> PMID:24381311
- Dync1h1: Dync1h1<tm1.1Ics>/Dync1h1<+> PMID:36933672
- Dync1li1: Dync1li1<m1Emcf>/Dync1li1<m1Emcf> PMID:21471385
- Ebf2: Ebf2<tm1Ggc>/Ebf2<tm1Ggc> PMID:12466206
- Efl1: Efl1<mpc102H>/Efl1<mpc102H> PMID:27534441
- Efnb3: Efnb3<tm1Nwg>/Efnb3<tm1Nwg> PMID:11297511; Efnb3<tm1Henk>/Efnb3<tm1Henk> PMID:11182083; Efnb3<tm1Nwg>/Efnb3<tm1Nwg> PMID:12649481; 2 more
- Egr2 (early growth response 2): Egr2<tm2Jmi>/Egr2<tm2Jmi> PMID:19244508
- Egr3: Egr3<tm1Jmi>/Egr3<tm1Jmi> PMID:9731539; Egr3<tm1Jmi>/Egr3<tm1Jmi> PMID:28829946
- Eif4e3: Eif4e3<tm1a(KOMP)Wtsi>/Eif4e3<tm1a(KOMP)Wtsi>
- Elavl4: Elavl4<em1(IMPC)H>/Elavl4<em1(IMPC)H>
- Elmod1: Elmod1<tm1b(EUCOMM)Hmgu>/Elmod1<tm1b(EUCOMM)Hmgu>; Elmod1<tm1a(EUCOMM)Hmgu>/Elmod1<tm1a(EUCOMM)Hmgu>
- Elmod2: Elmod2<tm1b(EUCOMM)Hmgu>/Elmod2<+>
- Elp1 (elongator complex protein 1): Elp1<tm1.1Id>/Elp1<tm1.2Id> PMID:22922231
- Elp2: Elp2<em2Bjw>/Elp2<em2Bjw> PMID:33976153; Elp2<em2Bjw>/Elp2<em3Bjw> PMID:33976153
- Emc10: Emc10<tm1b(EUCOMM)Wtsi>/Emc10<tm1b(EUCOMM)Wtsi>
- En1: En1<tm1(Otx2)Wrst>/En1<+> PMID:10490025
- Enpp1: Enpp1<ttw>/Enpp1<ttw> PMID:7344126; Enpp1<m1Amgn>/Enpp1<m1Amgn> PMID:19419305; Enpp1<asj>/Enpp1<asj> PMID:23798568; 2 more
- Epb41l3: Epb41l3<tm1.1Jglt>/Epb41l3<tm1.1Jglt> PMID:21966409
- Epg5: Epg5<em1(IMPC)H>/Epg5<em1(IMPC)H>
- Epha4: Epha4<tm1Kldr>/Epha4<tm1Kldr> PMID:12649481; Epha4<rb>/Epha4<rb>; Epha4<rb-2J>/Epha4<rb-2J>; 9 more
- Errfi1: Errfi1<tm1Gvw>/Errfi1<tm1Gvw> PMID:16087873
- Espn: Espn<je>/Espn<je> PMID:5955164
- Esyt1: Esyt1<em1(IMPC)Hmgu>/Esyt1<em1(IMPC)Hmgu>
- Ethe1: Ethe1<tm1.1Zev>/Ethe1<tm1.1Zev> PMID:19136963
- fa: fa/fa
- Faf1: Faf1<em1(IMPC)H>/Faf1<em1(IMPC)H>
- Fam91a1: Fam91a1<em1(IMPC)Bay>/Fam91a1<+>
- Fbn2: Fbn2<em1(IMPC)Rbrc>/Fbn2<em1(IMPC)Rbrc>
- Fbxo41: Fbxo41<tm1(KOMP)Vlcg>/Fbxo41<tm1(KOMP)Vlcg> PMID:26063905
- Fcgr3: Fcgr3<tm1b(EUCOMM)Hmgu>/Fcgr3<tm1b(EUCOMM)Hmgu>
- Fgf14: Fgf14<tm1Dor>/Fgf14<tm1Dor> PMID:12123606
- Fgf22: Fgf22<tm1b(EUCOMM)Hmgu>/Fgf22<tm1b(EUCOMM)Hmgu>
- Fgfr3: Fgfr3<tm1Led>/Fgfr3<tm1Led> PMID:8601314
- Fig4: Fig4<plt1>/Fig4<plt1> PMID:17572665
- flim: flim/flim
- Flnb: Flnb<skm2>/Flnb<skm2> PMID:23979929
- Foxa2: Foxa2<tm1Dnl>/Foxa2<+> PMID:8069910
- Foxb1: Foxb1<tm1Sli>/Foxb1<tm1Sli> PMID:9136764
- Frmd6: Frmd6<em1(IMPC)H>/Frmd6<em1(IMPC)H>
- Frrs1l: Frrs1l<tm1b(EUCOMM)Hmgu>/Frrs1l<tm1b(EUCOMM)Hmgu> PMID:30692144
- fsq: fsq/fsq
- Ftl1 (ferritin light polypeptide 1): Ftl1<em1(IMPC)Rbrc>/Ftl1<em1(IMPC)Rbrc>
- Fus (fused in sarcoma): Fus<tm1.1Emcf>/Fus<+> PMID:29053787
- Fxr1: Fxr1<tm1Dln>/Fxr1<tm1Dln> PMID:15128702
- Fzd4: Fzd4<tm1Nat>/Fzd4<tm1Nat> PMID:11425903
- Gaa: Gaa<tm1Rabn>/Gaa<tm1Rabn> PMID:10838256; Gaa<tm2Rabn>/Gaa<tm2Rabn> PMID:10838256; Gaa<tm1.1Rabn>/Gaa<tm1.1Rabn> PMID:10838256
- Gabbr1: Gabbr1<tm1Bet>/Gabbr1<tm1Bet> PMID:18206390
- Gabrg2: Gabrg2<tm1Lusc>/Gabrg2<tm1Lusc> PMID:7644489; Gabrg2<tm1Spet>/Gabrg2<tm1Spet> PMID:17947380
- Gal3st1: Gal3st1<em1(IMPC)Rbrc>/Gal3st1<em1(IMPC)Rbrc>
- Galc: Galc<twi>/Galc<twi> PMID:12270695; Galc<twi-2J>/Galc<twi-2J>
- Gan: Gan<tm1Yany>/Gan<tm1Yany> PMID:16565160
- Gars1: Gars1<Nmf249>/Gars1<+>
- Gas1: Gas1<tm1Fan>/Gas1<tm1Fan> PMID:11456442
- Gbx1: Gbx1<tm1.1Stwt>/Gbx1<tm1.1Stwt> PMID:23418536; Gbx1<tm1Mrh>/Gbx1<tm1Mrh> PMID:24010020; Gbx1<tm1b(KOMP)Wtsi>/Gbx1<tm1b(KOMP)Wtsi>
- Gdap1: Gdap1<tm1.2Geno>/Gdap1<tm1.2Geno> PMID:25860513
- Gde1: Gde1<tm1b(EUCOMM)Hmgu>/Gde1<tm1b(EUCOMM)Hmgu>
- Gdf5: Gdf5<em1(IMPC)H>/Gdf5<em1(IMPC)H>
- Gena111: Gena111/Gena111<+>
- Gena135: Gena135/Gena135<+>
- Gena143: Gena143/Gena143<+>
- Gena151: Gena151/Gena151<+>
- Gena185: Gena185/Gena185<+>
- Gena350: Gena350/Gena350<+>
- Gipr: Gipr<em1(IMPC)Bay>/Gipr<em1(IMPC)Bay>
- Glb1: Glb1<tm1Adz>/Glb1<tm1Adz> PMID:9063740; Glb1<tm1Jmat>/Glb1<tm1Jmat> PMID:9337086
- Glra1: Glra1<nmf11>/Glra1<nmf11>; Glra1<spd>/Glra1<spd> PMID:3429842; Glra1<tm1Betz>/Glra1<tm1Betz> PMID:17114051
- Glrb (glycine receptor, beta subunit): Glrb<spa>/Glrb<spa>; Glrb<spa-Alb>/Glrb<spa-Alb>
- Gnao1: Gnao1<em1Rneu>/Gnao1<+> PMID:30682176; Gnao1<tm2Rneu>/Gnao1<+> PMID:30682176
- gnd: gnd/gnd PMID:1634998
- Gnptab: Gnptab<nym>/Gnptab<nym> PMID:25107912
- Golt1b: Golt1b<tm1b(EUCOMM)Wtsi>/Golt1b<tm1b(EUCOMM)Wtsi>
- Gosr2: Gosr2<tm1b(EUCOMM)Hmgu>/Gosr2<+>
- Gpbp1: Gpbp1<tm1b(EUCOMM)Wtsi>/Gpbp1<+>
- Gpd1: Gpd1<em1(IMPC)Hmgu>/Gpd1<em1(IMPC)Hmgu>
- Gpr156: Gpr156<tm1.1(KOMP)Vlcg>/Gpr156<tm1.1(KOMP)Vlcg>
- Gpr22: Gpr22<tm1b(KOMP)Wtsi>/Gpr22<tm1b(KOMP)Wtsi>
- Gpr33: Gpr33<tm1b(EUCOMM)Hmgu>/Gpr33<tm1b(EUCOMM)Hmgu>
- Gria1: Gria1<em1(IMPC)H>/Gria1<em1(IMPC)H>
- Grid2: Grid2<ho-Nancy>/Grid2<ho-Nancy> PMID:2400906; Grid2<tpr>/Grid2<tpr> PMID:12752376; Grid2<ho-15J>/Grid2<ho-15J>; 15 more
- Grin3b: Grin3b<tm1b(KOMP)Wtsi>/Grin3b<tm1b(KOMP)Wtsi>
- Grm1: Grm1<rcw>/Grm1<rcw>
- Gsk3a: Gsk3a<tm1a(EUCOMM)Hmgu>/Gsk3a<+>; Gsk3a<tm1a(EUCOMM)Hmgu>/Gsk3a<tm1a(EUCOMM)Hmgu>
- Gt(ROSA)26Sor: Gt(ROSA)26Sor<tm1.1(CAG-SPAST*C448Y)Baas>/Gt(ROSA)26Sor<tm1.1(CAG-SPAST*C448Y)Baas> PMID:30520996; Gt(ROSA)26Sor<tm1.1(CAG-SPAST*C448Y)Baas>/Gt(ROSA)26Sor<+> PMID:30520996
- Gtf2ird1: Gtf2ird1<Tg(Alb1-Myc)166.8Sst>/Gtf2ird1<Tg(Alb1-Myc)166.8Sst> PMID:22652393
- Gulo: Gulo<sfx-2J>/Gulo<sfx-2J>
- Gusb: Gusb<tm1Sly>/Gusb<tm1Sly> PMID:12403825
- Hcn1: Hcn1<em1(IMPC)H>/Hcn1<em1(IMPC)H>
- Hcn2: Hcn2<ap>/Hcn2<ap> PMID:19150498
- Hcrt: Hcrt<tm1Ywa>/Hcrt<tm1Ywa> PMID:10481909; Hcrt<tm1Ywa>/Hcrt<tm1Ywa> PMID:12797957
- Hells: Hells<tm1Rarc>/Hells<tm1Rarc> PMID:15105378; Hells<tm1a(EUCOMM)Wtsi>/Hells<tm1a(EUCOMM)Wtsi>
- Herc1: Herc1<tbl>/Herc1<tbl> PMID:20041218
- Hexa: Hexa<tm1Grv>/Hexa<tm1Grv> PMID:14972652
- Hexb: Hexb<tm1Rlp>/Hexb<tm1Rlp> PMID:7550345; Hexb<tm1b(EUCOMM)Hmgu>/Hexb<tm1b(EUCOMM)Hmgu>
- Hfe (homeostatic iron regulator): Hfe<tm1.1Gfn>/Hfe<tm1.1Gfn> PMID:16491649
- Hhatl: Hhatl<em1(IMPC)Mbp>/Hhatl<em1(IMPC)Mbp>
- Hip1: Hip1<tm1Hay>/Hip1<tm1Hay> PMID:12839988; Hip1<em1(IMPC)Hmgu>/Hip1<em1(IMPC)Hmgu>
- Hipk2 (homeodomain interacting protein kinase 2): Hipk2<tm1Ejh>/Hipk2<tm1Ejh> PMID:17159989
- hml: hml/hml PMID:21179397
- Hmox2 (heme oxygenase 2): Hmox2<tm1b(EUCOMM)Hmgu>/Hmox2<tm1b(EUCOMM)Hmgu>
- Hoxa2: Hoxa2<tm1b(EUCOMM)Wtsi>/Hoxa2<+>
- Hoxb8: Hoxb8<tm1.1Jdes>/Hoxb8<tm1.1Jdes> PMID:10559485; Hoxb8<tm1Jdes>/Hoxb8<tm1Jdes> PMID:10559485
- Hoxc8: Hoxc8<tm1Phb>/Hoxc8<tm1Phb> PMID:1348969
- Hoxd10: Hoxd10<tm1Mrc>/Hoxd10<tm1Mrc> PMID:9409668; Hoxd10<tm1Mrc>/Hoxd10<+> PMID:9409668
- hpc (hyperspiny Purkinje cell): hpc/hpc
- Hprt1: Hprt1<tm1Detl>/Hprt1<tm1Detl> PMID:9413985; Hprt1<tm1Detl>/Y PMID:9413985; Hprt1<tm1a(EUCOMM)Hmgu>/Y
- Hsd17b4: Hsd17b4<tm1Baes>/Hsd17b4<tm1Baes> PMID:23777740; Hsd17b4<em1(IMPC)Tcp>/Hsd17b4<em1(IMPC)Tcp>
- Hspg2: Hspg2<tm1Rdgr>/Hspg2<tm1Rdgr> PMID:17213231
- htr: htr/htr PMID:3402356
- Htra2: Htra2<mnd2>/Htra2<mnd2> PMID:8325640; Htra2<mnd2>/Htra2<mnd2> PMID:9806835
- Htt: Htt<tm1Mfc>/Htt<tm1Mfc> PMID:12926013; Htt<tm2Detl>/Htt<tm2Detl> PMID:11152661; Htt<tm2Detl>/Htt<+> PMID:11152661; 2 more
- hug: hug/hug
- Ids: Ids<tm1Muen>/Y PMID:16505002; Ids<tm1Eto>/Ids<tm1Eto> PMID:22704483
- Idua (iduronidase, alpha-L): Idua<tm1Clk>/Idua<tm1Clk> PMID:9660052
- Ifnar1 (interferon (alpha and beta) receptor 1): Ifnar1<tm1Agt>/Ifnar1<tm1Agt> PMID:9696838
- Ift56: Ift56<hop>/Ift56<hop> PMID:5088020; Ift56<hop-hpy>/Ift56<hop-hpy> PMID:142347
- Ighmbp2: Ighmbp2<nmd-2J>/Ighmbp2<nmd-2J> PMID:7749225
- Iigp1c: Iigp1c<em1(IMPC)Hmgu>/Iigp1c<em1(IMPC)Hmgu>
- Il17ra: Il17ra<em1(IMPC)Mbp>/Il17ra<em1(IMPC)Mbp>
- Immt: Immt<Gt(AW0256)Wtsi>/Immt<+> PMID:36974636
- Inh17: Inh17/?
- Inh18: Inh18/?
- Inhbb: Inhbb<tm1b(EUCOMM)Hmgu>/Inhbb<tm1b(EUCOMM)Hmgu>
- Ip6k3: Ip6k3<tm1.1Snyd>/Ip6k3<tm1.1Snyd> PMID:26245967
- Ireb2: Ireb2<tm1Roua>/Ireb2<tm1Roua> PMID:11175792
- Itsn1: Itsn1<em1(IMPC)H>/Itsn1<em1(IMPC)H>
- Jam3: Jam3<tm1Rha>/Jam3<tm1Rha> PMID:23029139
- Kcna1: Kcna1<mceph>/Kcna1<mceph> PMID:8995755
- Kcna2: Kcna2<Pgu>/Kcna2<Pgu> PMID:20696761; Kcna2<Pgu>/Kcna2<+> PMID:20696761
- Kcnb1: Kcnb1<tm1b(EUCOMM)Hmgu>/Kcnb1<tm1b(EUCOMM)Hmgu>
- Kcne1: Kcne1<tm1b(EUCOMM)Hmgu>/Kcne1<tm1b(EUCOMM)Hmgu>
- Kcnj6: Kcnj6<wv>/Kcnj6<wv>
- Kcnma1: Kcnma1<tm1Ruth>/Kcnma1<tm1Ruth> PMID:15194823; Kcnma1<tm1Rwa>/Kcnma1<tm1Rwa> PMID:15184377; Kcnma1<em1(IMPC)H>/Kcnma1<em1(IMPC)H>
- Kcnn2 (potassium intermediate/small conductance calcium-activated channel, subfamily N, member 2): Kcnn2<fri>/Kcnn2<fri> PMID:11442353; Kcnn2<bc>/Kcnn2<bc>; Kcnn2<bc-2J>/Kcnn2<bc-2J> PMID:6949984; 5 more
- Kcnq1: Kcnq1<vtg-3J>/Kcnq1<vtg-3J>
- Kel: Kel<tm1Slee>/Kel<tm1Slee> PMID:19544475
- Kif14 (kinesin family member 14): Kif14<tm1Tskk>/Kif14<tm1Tskk> PMID:23308235; Kif14<lag>/Kif14<lag> PMID:23308235
- Klhl1: Klhl1/Atxn8os<tm1.1Mdk>/Klhl1/Atxn8os<tm1.1Mdk> PMID:17005861; Klhl1/Atxn8os<tm1.1Mdk>/Klhl1/Klhl1as<+> PMID:17005861
- Klhl17: Klhl17<em1(IMPC)Bay>/Klhl17<em1(IMPC)Bay>
- Kmt2d: Kmt2d<bapa>/Kmt2d<bapa> PMID:30891914
- Krt90: Krt90<em1(IMPC)J>/Krt90<em1(IMPC)J>
- Ky: Ky<ky>/Ky<ky> PMID:1372391; Ky<em1(IMPC)J>/Ky<em1(IMPC)J>
- Lama2: Lama2<tm1Stk>/Lama2<tm1Stk> PMID:9326364; Lama2<dy-Pas>/Lama2<dy-Pas> PMID:12609503
- Lamb1: Lamb1<Lt>/Lamb1<+> PMID:26705335
- Large1: Large1<myd>/Large1<myd> PMID:939913; Large1<myd>/Large1<myd> PMID:7602333; Large1<myd-3J>/Large1<myd-3J>
- Lefty1: Lefty1<tm1b(KOMP)Wtsi>/Lefty1<+>
- Lepr: Lepr<tm1b(EUCOMM)Wtsi>/Lepr<tm1b(EUCOMM)Wtsi>
- Lingo3: Lingo3<em1(IMPC)Wtsi>/Lingo3<em1(IMPC)Wtsi>
- Lipi: Lipi<lpd1>/Lipi<lpd1> PMID:9499429

Identifier: MP:0001406
Synonyms: abnormal ambulation; peculiar gait
Parent terms: is a abnormal locomotor coordination
Child terms with annotated genes: abnormal stride length (82)
